microRNA set: hydrogen peroxide metabolic process
Species: Homo sapiens
Database: miEAA, miRPathDB GO Biological process mature

microRNAs (3):
hsa-miR-146a-5p, hsa-miR-153-3p, hsa-miR-574-3p
